# PMC10937431__F3

Organism: Homo sapiens
Source: Harmonizome dataset PFOCR Pathway Figure Associations 2024
Set type: pathway
Association: protein-pathway associations extracted from figures in published literature
Measurement: association by literature curation

Signalling pathways and targets of botanical medicine flavonoids against CIRI-induced autophagy (Pathway Figure Optical Character Recognition, )

Genes (10):
AMBRA1, ATG12, ATG13, ATG14, ATG16L1, ATG3, ATG5, GABARAP, MTOR, ULK1

Study: PMC10937431
Link: https://pfocr.wikipathways.org/figures/PMC10937431__F3.html
